microRNA set: postsynapse
Species: Homo sapiens
Database: miEAA, miRPathDB GO Cellular component mature

microRNAs (12):
hsa-miR-200c-3p hsa-miR-3150a-3p hsa-miR-331-3p hsa-miR-451a hsa-miR-487a-3p hsa-miR-487b-3p hsa-miR-574-5p hsa-miR-6763-5p hsa-miR-6825-5p hsa-miR-6867-5p hsa-miR-7110-3p hsa-miR-744-5p
